cathepsin
Homo sapiens, Harmonizome dataset GeneRIF Biological Term Annotations

Set type: biological term
Association: gene-biological term associations from literature-supported statements describing functions of genes
Measurement: association by literature curation

Genes (209):
A2M ABL2 ACP5 ACTN1 AGT AIMP1 AKR1B10 AKR1C2 ALPI ANTXR2 APP ASAH1 ATP13A2 ATP6V0C BACE1 BAX BCL2L1 BID BIRC5 BLMH BPI BRCA1 C5 C5AR1 CAPN1
CASP1 CASP3 CASP7 CASP8 CASP9 CAT CAV1 CCDC91 CCL2 CCL21 CCL3 CCL4 CD74 CDH5 CDKN1A CDKN1B CEBPA CFLAR CHN1 CIITA CLU COL1A1 CORO1C CREB1 CSF2
CST3 CST5 CSTA CSTB CTSA CTSB CTSC CTSD CTSE CTSF CTSG CTSH CTSK CTSL CTSS CTSV CTSW CTSZ CXCL12 CXCL8 DAPK1 DCD DRD2 EEF1A1 EEF1B2
EGF EGFR ELANE ELN ENO1 ERBB2 ETS1 F10 F2 F8 FBLN1 FBLN5 FGF2 GGA1 GGA2 GLB1 GNLY GZMK HPSE HPSE2 HSP90AA1 HSPA8 HSPG2 HTT IFNG
IGF1 IGF1R IGF2R IL10 IL1B IL6 IL6R IRF1 ITGA2 ITGAL ITGB1 ITGB2 JUN KNG1 LAMP1 LAMP2 LAPTM4B LCN2 LDLR M6PR MAPK14 MAPK8 MCOLN1 MDM2 MMP1
MMP11 MMP12 MMP2 MMP7 MMP9 MPO MTOR MYB MYO7A MZF1 NAPSA NDRG1 NFATC1 NID1 NLRP3 NME1 NPY NR1I3 NTN1 P2RX7 PENK PFN1 PHEX PIK3CA PLAT
PLAU PLAUR PLG PLTP PPARG PRF1 PRL PRSS1 PRSS57 PRTN3 PSAP PSEN1 PTGS2 PTK2B RAB27A RELA REN RHOA RPRD1A RUNX1 S100P S100PBP SCPEP1 SERPINA1 SERPINA3
SERPINB13 SERPINE1 SERPINF2 SFTPC SHKBP1 SLC4A7 SLPI SNCA SOST SPARC SPHK1 SPI1 SPINK5 SPN SPP1 SRC STAT3 TFE3 TFRC TGM3 TLR3 TMPRSS2 TNF TNFSF10 TNFSF11
TNFSF12 TP53 TP53BP1 VKORC1 VPS52 VPS53 VPS54 XDH XIAP
